Organism: Homo sapiens
Source: GenCC gene-disease validity submissions

Genes (1):
- MYBPC1 (myosin binding protein C1): supportive (autosomal recessive, Orphanet) PMID:26661508

Disease: MYBPC1-related autosomal recessive non-lethal arthrogryposis multiplex congenita syndrome
Identifier: MONDO:0044682
